Compound: RAMOSETRON HYDROCHLORIDE
Species: Homo sapiens
Database: DGIdb

Targets (5):
- HTR3A (5-hydroxytryptamine receptor 3A): inhibitor; ChEMBL
- HTR3B (5-hydroxytryptamine receptor 3B): inhibitor; ChEMBL
- HTR3C (5-hydroxytryptamine receptor 3C): inhibitor; ChEMBL
- HTR3D (5-hydroxytryptamine receptor 3D): inhibitor; ChEMBL
- HTR3E (5-hydroxytryptamine receptor 3E): inhibitor; ChEMBL
